# iron-sulfur cluster binding

Organism: Escherichia coli K-12
Source: Gene Ontology annotations
Aspect: molecular function
Evidence codes: IDA direct assay; IEA electronic annotation; ISM sequence model; NAS non-traceable author statement; RCA reviewed computational analysis

Binding to an iron-sulfur cluster, a combination of iron and sulfur atoms.

Genes annotated directly (14):
- preA (dihydropyrimidine dehydrogenase (NAD(+)) subunit PreA): enables, IDA PMID:18482579
- hybO (hydrogenase 2 small subunit): enables, IEA; ISM PMID:9738917
- ydhV (putative oxidoreductase YdhV): enables, IDA PMID:30945846; IEA
- sdhB (succinate:quinone oxidoreductase,): enables, IDA PMID:2997176; IEA
- hybA (hydrogenase 2): enables, RCA PMID:8021226
- preT (dihydropyrimidine dehydrogenase (NAD(+)) subunit PreT): enables, IDA PMID:18482579; IEA
- yoaA (ATP-dependent DNA helicase YoaA): enables, ISM PMID:26544712
- fnr (DNA-binding transcriptional dual regulator FNR): enables, IDA PMID:8576252
- nrdG (anaerobic ribonucleoside-triphosphate reductase activating protein): enables, IDA PMID:8381402; IEA
- ilvD (dihydroxy-acid dehydratase): enables, IDA PMID:8325851
- glpC (anaerobic glycerol-3-phosphate dehydrogenase subunit C): enables, IDA PMID:7576488; IEA; ISM PMID:3286606
- frdB (fumarate reductase): enables, IEA; ISM PMID:6751816
- narY (nitrate reductase Z subunit beta): enables, ISM PMID:2233673
- hcaC (putative 3-phenylpropionate/cinnamate dioxygenase ferredoxin subunit): enables, IDA PMID:18286376

Genes annotated directly: enables, IEA (50):
- nirB (nitrite reductase (NADH) large subunit)
- paoA (aldehyde dehydrogenase, Fe-S subunit)
- ygfT (putative oxidoreductase YgfT)
- thiC (phosphomethylpyrimidine synthase)
- bioB (biotin synthase)
- iscA (iron-sulfur cluster insertion protein IscA)
- hcp (protein S-nitrosylase)
- ygiQ (radical SAM superfamily protein YgiQ)
- ykgF (putative amino acid dehydrogenase with NAD(P)-binding domain and ferridoxin-like domain)
- ygfK (putative oxidoreductase, Fe-S subunit)
- glcF (glycolate dehydrogenase,)
- mrp (P-loop NTPase family protein Mrp)
- sufA (iron-sulfur cluster insertion protein SufA)
- aegA (putative oxidoreductase AegA)
- pflA (pyruvate formate-lyase activating enzyme)
- yhcC (radical SAM family oxidoreductase YhcC)
- erpA (iron-sulfur cluster insertion protein ErpA)
- pflC (putative pyruvate formate-lyase 2 activating enzyme PflC)
- thiH (2-iminoacetate synthase)
- miaB (isopentenyl-adenosine A37 tRNA methylthiolase)
- cysI (sulfite reductase, hemoprotein subunit)
- ydeM (putative anaerobic sulfatase maturation enzyme YdeM)
- fdx (reduced ferredoxin)
- epmB (lysine 2,3-aminomutase)
- moaA (GTP 3',8'-cyclase)
- yeaX (carnitine monooxygenase subunit YeaX)
- yjjW (putative glycyl-radical enzyme activating enzyme YjjW)
- rimO (ribosomal protein S12 methylthiotransferase RimO)
- iscU (scaffold protein for)
- ycbX (6-N-hydroxylaminopurine resistance protein)
- rsxB (SoxR)
- lipA (lipoyl synthase)
- queE (putative 7-carboxy-7-deazaguanine synthase QueE)
- queG (epoxyqueuosine reductase)
- hyfI (hydrogenase 4 catalytic subunit HyfI)
- nfuA (iron-sulfur cluster carrier protein NfuA)
- rlmN (23S rRNA m(2)A2503 methyltransferase/tRNA m(2)A37 methyltransferase)
- hemW (heme chaperone HemW)
- ybiY (putative pyruvate formate-lyase activating enzyme YbiY)
- hcr (NADH oxidoreductase)
- hycG (hydrogenase 3)
- aslB (putative anaerobic sulfatase maturation enzyme AslB)
- hemN (coproporphyrinogen III dehydrogenase)
- hyaA (hydrogenase 1 small subunit)
- paaE (phenylacetyl-CoA 1,2-epoxidase, reductase subunit)
- nuoG (NADH:quinone oxidoreductase subunit G)
- nuoB (NADH:quinone oxidoreductase subunit B)
- xdhC (putative xanthine dehydrogenase)
- gltD (glutamate synthase subunit GltD)
- yfaE (ferredoxin-like diferric-tyrosyl radical cofactor maintenance protein YfaE)

Complexes and other annotated entities (1):
- iscS-iscU iron-sulfur cluster assembly complex: enables, NAS PMID:20404999

Further genes annotated to more specific terms (62):
acnA, acnB, bfd, dinG, dmsA, dmsB, dppD, edd, fadH, fdhF, fdnG, fdnH, fdoG, fdoH, feoC, fhuF, fumA, fumB, grxD, hcaE, hycB, hycF, hyfH, hypD, ibaG,
iscS, ispG, ispH, leuC, mutY, nadA, napA, napF, narG, narH, narZ, nirD, nrfC, nth, nuoE, nuoF, nuoI, paoB, phnJ, prpD, rlmD, rsxC, sdaA, sdaB, soxR,
sufB, tdcG, trhP, ttcA, ubiU, ubiV, ybhJ, ydeP, ydiJ, yeaW, ynfE, ynfF

Identifier: GO:0051536
Synonyms: Fe/S binding; iron sulfur cluster binding; iron sulphur cluster binding; iron-sulphur cluster binding
Parent terms: is a metal cluster binding
Child terms with annotated genes: 2 iron, 2 sulfur cluster binding (30); 3 iron, 4 sulfur cluster binding (5); 4 iron, 4 sulfur cluster binding (91)
